GO term: branched-chain 2-oxo acid dehydrogenase activity
Species: Xenopus tropicalis
Database: Gene Ontology annotations
Description: Catalysis of the reaction: N(6)-[(R)-lipoyl]-L-lysyl-[dihydrolipoyllysine-residue (2-methylpropanoyl)transferase] + 3-methyl-2-oxobutanoate + H+ = N(6)-[(R)-S(8)-2-methylpropanoyldihydrolipoyl]-L-lysyl-[dihydrolipoyllysine-residue (2-methylpropanoyl)transferase] + CO2. Also acts on 4-methyl-2-oxopentanoate and (S)-3-methyl-2-oxopentanoate, so that it acts on the 2-oxo acids that derive from the action of transaminases on valine, leucine and isoleucine.
Identifier: GO:0003863
Parent terms: is a oxidoreductase activity, acting on the aldehyde or oxo group of donors, disulfide as acceptor
Aspect: molecular function
Evidence codes: IEA electronic annotation

Genes annotated directly (2):
- bckdhb (branched chain keto acid dehydrogenase E1, beta polypeptide): enables, IEA
- bckdha (branched chain keto acid dehydrogenase E1, alpha polypeptide): enables, IEA
